Organism: Mus musculus
Source: miEAA, miRTarBase mature

microRNAs (4):
- mmu-miR-344d-3p
- mmu-miR-344e-3p
- mmu-miR-410-3p
- mmu-miR-5101

microRNA set: Mex3b
